APOL5 (Homo sapiens): relations recorded in curated interaction databases

APOL5 interacts with ABL1 (IntAct) [PMID 17474147]; CLTCL1 (BioGRID) [PMID 33961781]; CRK (IntAct) [PMID 17474147]; FYN (IntAct) [PMID 17474147]; GRB2 (IntAct) [PMID 17474147]; NCK1 (IntAct) [PMID 17474147]; PIK3R1 (IntAct) [PMID 17474147]; SRC (IntAct) [PMID 17474147].